GO term: interleukin-1, type II, blocking receptor activity
Species: Bos taurus
Database: Gene Ontology annotations
Description: Combining with interleukin-1 to initiate a change in cell activity by inhibiting the activity of type I interleukin receptors.
Identifier: GO:0004910
Synonyms: IL-1 type II, blocking binding; IL-1 type II, blocking receptor; interleukin-1 blocking receptor activity; interleukin-1 type II receptor activity
Parent terms: is a interleukin-1 receptor activity
Aspect: molecular function
Evidence codes: IEA electronic annotation

Genes annotated directly (2):
- IL1RAPL2 (interleukin 1 receptor accessory protein like 2): enables, IEA
- IL1R2 (interleukin 1 receptor type 2): enables, IEA
